ZNF575 (zinc finger protein 575)
Homo sapiens, ChEA3 tissue library, skin

Content: genes co-expressed with the factor in samples of this tissue

Co-expressed genes (300):
AC097721.1, RP11-31K23.1, RP11-803B1.2, RP11-32B5.5, OR10V2P, AC007279.2, TOMM22P3, PAICSP3, GRAMD4P8, SPTLC1P3, TBC1D3P4, LBX2, EIF4A1P3, YY1P2, RP11-290D2.5, RP11-415D17.1, RP11-479F13.1, OFD1P15Y, DPPA2P1, RP5-827A12.2, MED14P1, RIN3, SORBS3, EVC, PAOX,
PKP4P1, EPN1, SLC9A5, ARHGDIA, MYL7, ASB6, GRPEL2P2, RAB11FIP5, DCTD, CHID1, LZTS2, NDUFAF4P3, AKT1S1, ZYX, RP11-815J4.7, MED15, STING1, RELA, LRP10, PPP1R18, MRPS16P1, SLC39A13, HLA-T, CYB5R3, RP11-702L6.1,
MLLT1, MXRA7, ZMYND12, AC009237.8, GS1-124K5.9, ZC3H3, AC002984.2, ARSA, HM13, ANXA11, RP11-357K9.2, ZNF865, OR7E154P, AC092718.1, PI4KB, RTN2, PTPN9, DLGAP4, GPR137, CRTC2, SCAMP4, ARHGEF2, WIZ, AL590762.7, BRI3,
GRINA, CUEDC1, CDC42EP1, DAPK3, MAP2K2, TBC1D17, ZER1, RP11-727A23.1, RFNG, TSC22D4, MGAT4B, MGRN1, AKIRIN1P1, AC006195.2, RIPOR1, LSP1P3, RP11-113A11.3, GNAI2, DDA1, CSNK1D, VDAC2P1, TGFB1I1, AHRR, MED16, ZNF358,
RP11-550I24.3, TPGS1, MTSS2, AC037459.4, RP4-593M8.1, PDLIM7, SCAF1, TFE3, ATF5, CIC, RAB11B, ATOSB, PIP5K1C, EHD2, CIZ1, ZBTB45, ERGIC1, SLC7A4, INF2, CAPNS1, SYDE1, C10orf105, RAB1B, AMOTL2, PCDHGC3,
RP1-161C16.1, FTCDNL1, MVP, RAB5C, MAPK7, RP6-99M1.1, MXD4, CTD-2013N17.1, BCAR1, CORO1B, PACS1, PRKACA, RTL8C, TBC1D10B, RAB40A, BCL9L, CHPF2, PEA15, AP2A1, TMEM184B, CYTH2, CSF1, SLC45A1, CITED2, CTIF,
PPP1R12C, TSNAXIP1, NAA60, SSBP4, ATP1B1P1, SGSH, NCKAP5L, HGS, TNFSF12, PCBP4, KANK2, AC004074.4, PIK3R2, CHPF, DAP, SLC9B1P1, MAFG, G6PD, SHISA4, EVI5L, UBALD1, GNG10P1, SSH1, NAGLU, SPHK2,
TGFB1, UBTD1, CDX1, CCDC85B, EDC3, PLOD3, RP11-119F7.3, PGLS, PDE4A, PARVA, GNA11, ZNF415P1, SIX5, TNFRSF1A, TRIM3, KCTD13, DYRK1B, SPEG, MTCL1, HSF1, CRTC1, BBS5, RP11-382N13.4, PTPN23, SPATA20,
ATN1, UBXN6, CLIP2, DENND2B, ZHX3, CLIP3, MEF2D, CAMTA2, WFDC13, CTB-113I20.1, FTLP16, GARS1P1, RP11-618K16.4, ERMAP, MED25, RP11-1094M14.1, SDF4, MYO1C, RP11-332L8.1, MEIS3, B3GNT9, SELENON, TMEM175, SNAPC2, AC013467.1,
MAP3K12, AMPD2, GPAA1, ZNF404, SH3BP5L, GRN, PPP1R9B, ARHGEF17, CCN1, CTDNEP1, SCARF2, METTL13, CD99, RP11-158M2.6, GNB2, C11orf68, NDST1, PNPLA2, ST6GALNAC6, RP11-412B14.2, TBC1D25, BAX, RP11-264F23.1, RPS11P1, EGLN2,
PRAF2, LMF2, VPS37B, AFAP1, GSK3A, NIBAN2, USF2, ZDHHC1, WHR1B, UBE2Z, SYVN1, ACVR1, ECM1, FKBP8, DMPK, SZRD1, ZNF579, ATP6V0C, ADAMTSL5, CHMP6, PHLDA3, PNPLA6, ZFPM1, RUSC2, CTDSP1,
LOXL1, RUNX1, CD81, PLEKHO1, SNRPGP9, ABHD8, BOK, RAI1, USP35, RP11-348A7.1, STX5, FDX2, PHC2, CARS1, FTH1, NUCB1, HIC1, SLC16A3, RP11-640N20.5, ECE1, CD151, RP11-603B24.2, TMEM240, MAP4, EXT1
